Gene set: homocysteine
Species: Homo sapiens
Database: Harmonizome dataset GeneRIF Biological Term Annotations
Description: A sulfur-containing amino acid consisting of a glycine core with a 2-mercaptoethyl side-chain. (Chemical Entities of Biological Interest Ontology, CHEBI_17230)
Set type: biological term
Association: gene-biological term associations from literature-supported statements describing functions of genes
Measurement: association by literature curation

Genes (89):
MTHFD1, MMP9, CHDH, FTO, PON1, CAV1, NOS3, PEMT, BCHE, CST3, DHFR, PTPRD, GNMT, NPPB, MMUT, TNF, IL6, FGG, UCP3, GGT2P, ZNF366, MTR, CDKN1A, HLA-B, MTRR,
NAT1, MLH1, TTR, SELP, EDN1, SOD1, DDAH2, FOLH1, MTHFR, MAT1A, SLC19A1, IL2, BHMT, GGH, VHL, LEP, APOA1, F3, CTH, COMT, NCF1, SHC1, SERPINE1, FPGS, GJA1,
VEGFA, PCMT1, ESR2, NNMT, HERPUD1, LPA, DRD2, PLAT, FBN1, NOX4, ESR1, SELE, PLG, CBS, GSTO1, ICAM1, CD320, PPARA, TCN2, DPEP1, CPS1, SERPINA1, VCAM1, APP, RELA,
ACHE, ADIPOQ, CRP, ABCA1, TRIB3, AIFM1, GPX3, TYMS, APOE, IL18, FOLR1, ACAT1, HP, CD40LG
